GO term: P-type calcium transporter activity
Species: Pseudomonas aeruginosa PAO1
Database: Gene Ontology annotations
Description: Enables the transfer of a solute or solutes from one side of a membrane to the other according to the reaction: ATP + H2O + Ca2+(in) = ADP + phosphate + Ca2+(out).
Identifier: GO:0005388
Synonyms: ATP-dependent calcium transmembrane transporter activity; calcium transmembrane transporter activity, phosphorylative mechanism; calcium transporting ATPase activity; calcium-transporting ATPase activity
Parent terms: is a calcium ion transmembrane transporter activity; is a P-type ion transporter activity; is a ATPase-coupled monoatomic cation transmembrane transporter activity
Aspect: molecular function
Evidence codes: IBA biological aspect of ancestor

Genes annotated directly (1):
- PA1429 (cation-transporting P-type ATPase): enables, IBA
